Organism: Homo sapiens
Source: Gene Ontology annotations
Aspect: molecular function
Evidence codes: IBA biological aspect of ancestor; IDA direct assay; IEA electronic annotation

Genes annotated directly (4):
- ADH4 (alcohol dehydrogenase 4 (class II), pi polypeptide): enables, IEA
- AIFM2 (AIF family member 2, ferroptosis suppressor): enables, IEA
- NQO1: enables, IDA PMID:8999809; IDA PMID:9271353; IEA
- RTN4IP1 (reticulon 4 interacting protein 1): enables, IDA PMID:37884807; IBA

GO term: NADH dehydrogenase (quinone) (non-electrogenic) activity
Catalysis of the reaction: NADH + H+ + a quinone = NAD+ + a quinol.
Identifier: GO:0050136
Parent terms: is a NADH dehydrogenase activity; is a NAD(P)H dehydrogenase (quinone) activity
